PMC9307778-41467 2022 31919 MOESM8 ESM.xlsx-CRISPRI SCREEN FDR0 1 SE Down-Unnamed 10
Homo sapiens, Enrichr library Rummagene signatures

Study: PMC9307778
Set type: gene sets mined from supplementary tables of open-access papers
Resource: https://rummagene.com/

Labelled down (18):
ATXN1, CBFA2T2, CXCL1, CXCL11, CXCL2, CXCL3, CYP1A1, FAM193B, GNE, PAQR8, PMEPA1, RARRES2, RASGEF1B, RHOBTB2, SH3PXD2B, SHCBP1, UBXN2B, ZDHHC17
